hsa-miR-31
Homo sapiens, Harmonizome dataset TargetScan Predicted Nonconserved microRNA Targets

microRNA 31. microRNAs (miRNAs) are short (20-24 nt) non-coding RNAs that are involved in post-transcriptional regulation of gene expression in multicellular organisms by affecting both the stability and translation of mRNAs. miRNAs are transcribed by RNA polymerase II as part of capped and polyadenylated primary transcripts (pri-miRNAs) that can be either protein-coding or non-coding. The primary transcript is cleaved by the Drosha ribonuclease III enzyme to produce an approximately 70-nt stem-loop precursor miRNA (pre-miRNA), which is further cleaved by the cytoplasmic Dicer ribonuclease to generate the mature miRNA and antisense miRNA star (miRNA*) products. The mature miRNA is incorporated into a RNA-induced silencing complex (RISC), which recognizes target mRNAs through imperfect base pairing with the miRNA and most commonly results in translational inhibition or destabilization of the target mRNA. The RefSeq represents the predicted microRNA stem-loop. [provided by RefSeq, Sep 2009] (NCBI Entrez Gene Database, 407035)

Link: http://www.targetscan.org/cgi-bin/targetscan/vert_70/targetscan.cgi?mirg=hsa-miR-31
Set type: microRNA
Association: target gene-microRNA associations predicted using nonconserved miRNA seed sequences
Measurement: association by computational motif search

Genes (380):
RWDD2B SEC24A HLA-A RAD51B GLT6D1 ECHDC1 ARHGEF2 PAM DDX60 FBXO33 ZNHIT6 PPP1R7 ACAA2 CIAPIN1 STK32A CD55 ZNF573 GPR183 C17orf78 TMEM161B MET ADAMTS1 GRIPAP1 PDHX TRIM59
SCCPDH TMEM92 NCSTN NSF PPHLN1 KDM5A EGLN3 PARP1 CDC50B CDC23 PANK1 HACD3 MORN3 GBP3 EDNRB TBX19 PWWP3B KDM4E GCSAML PPP6R3 SPARC CNTNAP4 TJP2 SEC22B OPRL1
PCBD1 NECTIN2 BTN1A1 C16orf89 C2orf80 IL40 ZNF74 AGT DRC4 FMO4 HTRA1 KCTD14 ARHGEF35 RAD18 AWAT1 SEPHS2 CDK1 ZNF302 CXCL12 MYH6 PHF12 TEP1 ATP11C SMUG1 PPP3R2
SEPHS1 PPT1 PRELID2 DPYD MCM2 RPF1 NOD1 RAB23 MCMDC2 GSTCD OAS1 PSMB11 PRM1 CSN1S1 ADM5 ZNF780A KAZN PLEKHG2 ZNF615 TMEM218 SRD5A1 TTC5 HAX1 FCHSD2 DPP8
ETNK1 MAGEA9B SLC6A15 FBXO31 RNF144B LOC100533997 LOXL4 HLF NDUFC2 HAAO SLC16A13 RIMS1 MAGEA5P AVPI1 OSGEPL1 LIPG MAGEA9 CHD2 COIL SLC22A5 PRRT2 ODAPH DPY19L2 KDM5D DDX52
PAXIP1 PPP1R13B CYTL1 MPI GPX7 HEYL ZNF662 DNASE1L3 HSD17B6 MAGEA2 NXPH3 SPSB4 BEST3 LRRTM2 CFH USP28 DACT2 HS6ST3 KIF26A RIBC1 CLDN2 RIF1 CFAP251 PDZD2 CYP51A1
MAGEA2B FAM217B HRH4 CD79B POLR2M SLC35A2 RAC1 VSIG4 MYH9 LPIN1 SGSH UTS2B CHST15 HSF5 GCOM1 MAGEA12 PDP2 NHS TM2D2 UBA1 NMUR1 XPNPEP3 MAGEA1 CCNC DNAJB7
ZBTB7C MAGEA8 DCANP1 MATN1 FAM194C DHFR NDUFAF4 BAG1 LBH IGFBP7 WBP11 SERPINB8 DHFR2 PNO1 VIRMA SLCO2A1 SPSB2 CD3E KCNG3 SLC26A7 MAPKAPK2 EPB41L4B RNF114 BMPER PCMTD1
NT5C2 ZNF512 POLR3B ARHGAP32 NEXN PAPOLB FKRP FIGNL2 GTF2E1 PPBP RRP7A MAGEA6 CDC20B MAGEA3 HDAC9 SLC66A1LP SIAH3 TSPYL4 CRYBG1 C3orf70 RAB36 PRRC2B KCNIP3 MDM4 METTL15
ZBTB24 FAM110B CAB39 SHF MMAB PLP1 AKR1B1 WNT1 PRDX3 CCAR2 ARID1B SPO11 HOXD13 ZNF117 NUDCD1 FBXL7 CSRP1 POLK PTPN1 GNAI3 NAA15 KRT6C SH3PXD2A HAO2 SLC51A
KIF4B PAPPA2 SLC5A12 IRF1 MYCBP TNFRSF9 NSD3 MYO5A FHL2 CFAP44 ZNF639 NEIL2 PDAP1 IL12RB2 ARMS2 RMP64 TCF12 TRIM67 NFATC3 RTP1 CD48 SYNJ2 CCL23 PNMA3 FRA10AC1
MDFIC LINC03122 PRLR VAX1 FTMT MUC21 FSD1L FUS KRTAP24-1 TTF2 CLK4 DUSP19 ARGFX ZNF250 ZNF678 UGT3A1 ASB13 KRT6A ZNF490 SNX18 DEPDC1 TEK IL1RAP LINC02909 GYPE
RSBN1 RCN2 TSPAN15 ELMOD1 UMPS ACSM2A SIK2 FSHR IL1RN RNF39 SRSF10 MAP4 SMIM17 SRPRB XRCC5 BOLL ZNF766 NKAPD1 HGH1 CBY1 ZNF417 SIDT2 ACSL4 KRT34 USP36
RFWD3 BABAM2 RNF135 HPGD MZT1 CLHC1 DRG2 GYPB VPS26B PRMT2IP MKX MGAT1 ZNF518A LRPAP1 SYNC TKT SLC25A27 MACF1 FRAS1 SPATA6 TTI2 MTUS2 NSFL1C FECH POFUT2
ADAP2 CARHSP1 KCNE5 DLX4 ACADL DDX21 GID8 TSHZ2 FAM110C NBL1 KRTAP1-5 NAT16 FPGS MEDAG MLLT1 STAU2 MAP3K15 DEPDC5 SHC4 CD1A TMEM109 TESMIN G3BP2 GFOD1 ZNF805
RABGEF1 NAGA RITA1 NRG3 MICOS10-NBL1
